Organism: Mus musculus
Source: Alliance of Genome Resources disease annotations
Evidence codes: IEA electronic annotation

Associated genes (10):
- Atad5 (ATPase family, AAA domain containing 5): marker via orthology, IEA based on ATAD5 (Hsa)
- Cdkn2a (cyclin dependent kinase inhibitor 2A): implicated via orthology, IEA based on CDKN2A (Hsa)
- Cdkn2b (cyclin dependent kinase inhibitor 2B): implicated via orthology, IEA based on CDKN2A (Hsa)
- Kdr (kinase insert domain protein receptor): marker via orthology, IEA based on KDR (Hsa)
- Lztr1 (leucine-zipper-like transcriptional regulator, 1): implicated via orthology, IEA based on LZTR1 (Hsa)
- Nf2 (neurofibromin 2): implicated via orthology, IEA based on NF2 (Hsa)
- Pecam1 (platelet/endothelial cell adhesion molecule 1): marker via orthology, IEA based on PECAM1 (Hsa)
- Serpine1 (serine (or cysteine) peptidase inhibitor, clade E, member 1): marker via orthology, IEA based on SERPINE1 (Hsa)
- Six1 (sine oculis-related homeobox 1): marker via orthology, IEA based on SIX1 (Hsa)
- Snca (synuclein, alpha): marker via orthology, IEA based on Snca (Rno)

Further genes annotated to more specific terms (15):
- Cav1 (caveolin 1, caveolae protein)
- Coq6 (coenzyme Q6 monooxygenase)
- Kdm4b (lysine (K)-specific demethylase 4B)
- Ercc2 (excision repair cross-complementing rodent repair deficiency, complementation group 2)
- Fgfr1 (fibroblast growth factor receptor 1)
- Cyp2e1 (cytochrome P450, family 2, subfamily e, polypeptide 1)
- Bdnf (brain derived neurotrophic factor)
- Smarcb1 (SWI/SNF related BAF chromatin remodeling complex subunit B1)
- Cdkn1a (cyclin dependent kinase inhibitor 1A)
- Gdnf (glial cell line derived neurotrophic factor)
- Artn (artemin)
- Trp53 (transformation related protein 53)
- Igf1 (insulin-like growth factor 1)
- Vegfa (vascular endothelial growth factor A)
- Igfbp3 (insulin-like growth factor binding protein 3)

Disease: neurilemmoma
A neuroma that is characterized as a benign nerve sheath tumor that is composed of Schwann cells.
Identifier: DOID:3192
Synonyms: benign neurilemmoma; MPNST; neurilemmomas; neurilemmosarcoma; neurilemoma; neurinoma
Parent terms: is a cell type benign neoplasm; is a neuroma
Child terms with annotated genes: acoustic neuroma (13); schwannomatosis (5); peripheral nerve schwannoma (2)
